Organism: Homo sapiens
Source: Harmonizome dataset HPO Gene-Disease Associations
Set type: phenotype
Association: gene-phenotype associations by mapping disease genes to disease phenotypes
Measurement: association by data aggregation

Genes (588):
SFTPC, AIRE, SCNN1A, RNF168, COL1A1, DNAAF19, CNBP, GJB2, HBB, PRTN3, ERCC3, BBS2, ANTXR2, BBS7, BBS12, COL6A2, SLX4, RTEL1, GDNF, FCN3, WIPF1, SERPING1, SP110, RAG2, IL21,
TNXB, MT-TS1, RET, FANCD2, GBA1, CR2, LRRFIP2, CUL4B, MEFV, MYL2, IDS, CEBPE, TPM2, STK4, HLA-DQB1, TAP1, MSH2, CYBB, COL2A1, COL6A1, COX4I2, STAT1, LRIG2, AK2, CCNO,
XIAP, DOCK8, CYP4F22, SPINK5, MECP2, WAS, MT-ND5, CIITA, FLG, BRIP1, DNAH11, KMT2D, CASP8, NELFA, COMT, HLA-DRB1, PNP, UFD1, UNC93B1, ERMAP, MGP, PMS1, TCN2, NKX2-1, TNFRSF11A,
TBCE, CLCN7, DRC1, TCTN3, TAP2, FANCI, DSG1, TBX21, ADA, FAS, APRT, SELENON, SMARCE1, OFD1, COL6A3, STX1A, C1S, CDSN, IDUA, ALOX12B, PRKCD, NDN, IFT27, TBL2, PSG1,
C1QB, LAMTOR2, HLA-B, ALG1, GATA1, IL10RA, TERT, CAV1, NOTCH3, G6PC3, COG7, SRCAP, TRIM32, SLC46A1, HIRA, C8B, TAPBP, MBTPS2, FOXP3, CRKL, PIK3CA, BBS1, MGME1, FBLN5, ODAD1,
L1CAM, CCDC22, PRKAR1A, ATM, PTEN, ANKRD55, MC2R, PRPS1, NSD1, FASLG, DNAAF11, GALNS, DHCR7, C4A, FANCM, FMO3, BBS4, IL17RA, IL6, FAT4, CLDN16, SERAC1, DNAL1, CFTR, COL5A2,
ADNP, ERCC2, PCNT, CD3D, PLOD1, RPGR, HAX1, STIM1, TSC1, KLHDC8B, ELOVL4, TF, PIK3R1, FOXP1, ATRX, CYBA, FOXC2, C5, IL7R, ITGA7, HACD1, C6, TERC, DNASE1L3, IL2RA,
SH2D1A, RAD51C, BUB1B, ADAMTSL2, EHMT1, RAB3GAP2, C1GALT1C1, ITGB4, VPS45, LAMA3, HYAL1, ZBTB24, PLCG2, SMN1, PMS2, STING1, DNAAF1, LFNG, PCCA, ACTA1, GP1BB, WNT5A, ALG12, SLC26A2, FADD,
MMUT, MAN2B1, IL21R, MT-CO3, FUCA1, TTC8, LIG4, DYNC2I2, CFI, SGSH, LRRC8A, GABRD, SEMA3E, EXT1, ELANE, MOGS, BUB1, MT-ND1, SCARB2, DNAAF4, EFEMP2, NHEJ1, CLIP2, WDPCP, NCF4,
RMRP, MT-TL1, KIAA0319L, COL11A2, CCDC39, FOXN1, PSAP, TINF2, ASAH1, CD81, TRAC, MCM4, PSTPIP1, ACTG2, MAPK1, LRBA, KRT1, RSPH1, ARVCF, RBCK1, KDM6A, CFH, TGFBR2, NAA10, RFXAP,
ARID1A, CARD11, CD27, IL2RG, BCR, FRAS1, DNAAF3, UBE3B, BRCA2, PSEN1, ABCA12, BBS5, ALPL, ARL6, CD40, ADA2, IGHV4-34, POLE, TNFSF11, ACTB, GALC, PEPD, GNS, NOP10, TPM3,
IGHM, SMPD1, HSPG2, NCF1, C1QC, AGA, SETX, KCNAB2, DCLRE1C, MEIS2, MANBA, BAZ1B, BMPR1A, DCTN4, FGFR3, LMNA, GTF2I, SHH, ODAD2, IRAK4, SKIC2, CD19, DRC2, TNFSF12, C9,
CD40LG, EPCAM, MS4A1, CFAP298, PSENEN, FANCC, DNAI1, PMM2, TSPYL1, MMP2, PKP1, FANCE, EPG5, TRPS1, FANCG, JAK3, GUSB, CD79A, CLDN19, FERMT3, AICDA, LETM1, SMARCA4, MT-ND4, SOX11,
MAGT1, TNFRSF1A, RSPH4A, LYST, NME8, EDNRB, PRDM16, OCRL, IKBKB, TCF3, LEPR, CD247, IKBKG, NECTIN1, ELN, TNFRSF13B, LMNB2, ELP1, CFD, NCF2, STAT4, CFP, GJB6, DNMT3B, PIK3CD,
FANCA, USB1, GATA2, RAG1, MYO5A, CCL11, FBXL4, AGL, TBXAS1, ICOS, COG4, ITGB2, DNAH5, VPS13A, MT-ND6, FLVCR1, LBR, INPPL1, CD8A, IL23R, NOD2, SLC39A4, NAGLU, PLP1, HLA-DPB1,
ALG13, DEAF1, THOC6, BTK, NDP, CCDC40, IRF5, IL2RB, PGM3, CAVIN1, FBN1, MT-TQ, TCIRG1, EDN3, BBS9, FCGR2C, GTF2IRD1, CISD2, IFIH1, BLM, NOTCH2, ERCC1, PTPN22, MNX1, APC,
SLC35A2, RFX5, TBX6, TGFB1, DNAAF5, CDH3, EIF2AK3, SNX10, RAC2, IGLL1, COG6, ATP7A, SLC52A3, CHD7, MT-TW, DLL3, WASHC5, PALB2, IL12RB2, MKS1, WFS1, KCTD1, PCCB, ITGA3, AP3B1,
CEP290, UMPS, C8A, HGSNAT, PTPN2, MESP2, KRAS, TAFAZZIN, CXCR4, CORO1A, DNAAF2, CD96, UNG, NRTN, BUB3, ERCC5, LIMK1, KAT6B, MSH6, MKKS, MT-CO2, TLR4, TGM1, PSMB8, FCGR3A,
DNAI2, ERCC4, CARD9, TICAM1, GAA, MVK, SKI, FANCL, KRT9, CCBE1, SNRPN, STAT3, C3, TREX1, SCNN1G, PLG, INSR, CTNNB1, IL10RB, FREM2, ALMS1, LZTFL1, LIPN, SBDS, PTPRC,
SLC7A9, BBS10, DKC1, RYR1, RAB27A, IL17F, ORC6, MALT1, AKT1, NSUN2, NHP2, NFKB2, NFKBIA, IL10, BLNK, GLB1, GTF2H5, SHANK3, AGPAT2, HOXA13, ZAP70, PLEC, GNPTAB, WDR19, TRAF3IP2,
CTC1, CASP10, CD3E, ACP5, WRAP53, FLNA, ARID1B, COL5A1, MT-TF, RFXANK, GRIP1, B2M, CD79B, MLH3, C2, CCR6, NPHS1, TYK2, C1R, TPI1, SMARCB1, ARSB, TNFRSF13C, IRF8, ERCC6,
MLH1, ODAD3, NIPAL4, RUNX2, SCN4A, ECM1, SLC35A1, HPSE2, BSCL2, FANCF, PCYT1A, SFTPA2, CD3G, NSD2, TBX1, PDE4D, RSPH9, ZMYND10, ITK, NFIX, CREBBP, SCNN1B, SPAG1, CTSC, CCN2,
PAX4, DDR2, UNC119, CTLA4, CLEC7A, NBN, MT-CO1, C1QA, LCK, VANGL1, MYD88, MT-TH, C7, CHRM3, LIFR, ECE1, SLC3A1, RFC2, SLC37A4, JAGN1, TP63, MIF, ROR2, MT-TS2, SMARCAL1,
GALT, RBM8A, ORAI1, HYDIN, TSC2, BIRC3, CEP57, FANCB, SCN9A, UROS, HES7, FOS, ITGAM

Gene list: abnormality of immune system physiology
A functional abnormality of the immune system. (Human Phenotype Ontology, HP_0010978)
Link: http://compbio.charite.de/hpoweb/showterm?id=HP:0010978
